# UDP-galactose transmembrane transport

Organism: Homo sapiens
Source: Gene Ontology annotations
Aspect: biological process
Evidence codes: IBA biological aspect of ancestor; IEA electronic annotation; IMP mutant phenotype; TAS traceable author statement

The process in which UDP-galactose is transported across a membrane.

Genes annotated directly (3):
- SLC35A3 (solute carrier family 35 member A3): involved in, IEA
- SLC35A2 (solute carrier family 35 member A2): involved in, IMP PMID:23561849; TAS PMID:9010752; IBA
- SLC35B1 (solute carrier family 35 member B1): involved in, IBA

Identifier: GO:0072334
Synonyms: UDP-galactose membrane transport
Parent terms: is a pyrimidine nucleotide-sugar transmembrane transport
